# Tissue expression cluster 13: Lung - Secretion

Organism: Homo sapiens
Source: Human Protein Atlas

Genes (57):
- ABI3BP (ABI family member 3 binding protein)
- AGER (advanced glycosylation end-product specific receptor)
- APOL4 (apolipoprotein L4)
- BMP2 (bone morphogenetic protein 2)
- BPIFA1 (BPI fold containing family A member 1)
- CALCRL (calcitonin receptor like receptor)
- CHST4 (carbohydrate sulfotransferase 4)
- CSF2 (colony stimulating factor 2)
- DCSTAMP (dendrocyte expressed seven transmembrane protein)
- DKK2 (dickkopf Wnt signaling pathway inhibitor 2)
- DRAM1 (DNA damage regulated autophagy modulator 1)
- DUOX2 (dual oxidase 2)
- EFCC1 (EF-hand and coiled-coil domain containing 1)
- ENSG00000283321
- ENSG00000285837
- FGF19 (fibroblast growth factor 19)
- GGTLC1 (gamma-glutamyltransferase light chain 1)
- GPRC5A (G protein-coupled receptor class C group 5 member A)
- HTR3C (5-hydroxytryptamine receptor 3C)
- IL15RA (interleukin 15 receptor subunit alpha)
- IL33 (interleukin 33)
- INHBA (inhibin subunit beta A)
- IQGAP1 (IQ motif containing GTPase activating protein 1)
- KITLG (KIT ligand)
- LAMC2 (laminin subunit gamma 2)
- LAMP3 (lysosome associated membrane protein 3)
- LDB2 (LIM domain binding 2)
- LRRK2 (leucine rich repeat kinase 2)
- LRRN4 (leucine rich repeat neuronal 4)
- MMP7 (matrix metallopeptidase 7)
- MRC1 (mannose receptor C-type 1)
- MS4A15 (membrane spanning 4-domains A15)
- MSR1 (macrophage scavenger receptor 1)
- NAPSA (napsin A aspartic peptidase)
- PIEZO2 (piezo type mechanosensitive ion channel component 2)
- PRICKLE1 (prickle planar cell polarity protein 1)
- PTCH1 (patched 1)
- RIN2 (Ras and Rab interactor 2)
- RTKN2 (rhotekin 2)
- SCGB1A1 (secretoglobin family 1A member 1)
- SCGB3A2 (secretoglobin family 3A member 2)
- SFTA2 (surfactant associated 2)
- SFTPA1 (surfactant protein A1)
- SFTPA2 (surfactant protein A2)
- SFTPB (surfactant protein B)
- SFTPC (surfactant protein C)
- SFTPD (surfactant protein D)
- SGMS2 (sphingomyelin synthase 2)
- SLC34A2 (solute carrier family 34 member 2)
- SLIT2 (slit guidance ligand 2)
- SMIM41 (small integral membrane protein 41)
- SPON1 (spondin 1)
- SYT15 (synaptotagmin 15)
- SYT15B (synaptotagmin 15B)
- TBC1D9 (TBC1 domain family member 9)
- TMEM100 (transmembrane protein 100)
- TSPAN4 (tetraspanin 4)
